Organism: Homo sapiens
Source: Human Phenotype Ontology gene annotations

Genes with this phenotype in their diseases (23):
- CRIPTO (cripto, EGF-CFC family member): Semilobar holoprosencephaly (ORPHA:220386, frequent); Midline interhemispheric variant of holoprosencephaly (ORPHA:93926, frequent); Lobar holoprosencephaly (ORPHA:93924, very rare); 1 more
- TGIF1 (TGFB induced factor homeobox 1): Semilobar holoprosencephaly (ORPHA:220386, frequent); Midline interhemispheric variant of holoprosencephaly (ORPHA:93926, frequent); Lobar holoprosencephaly (ORPHA:93924, very rare); 1 more
- GAS1 (growth arrest specific 1): Semilobar holoprosencephaly (ORPHA:220386, frequent); Midline interhemispheric variant of holoprosencephaly (ORPHA:93926, frequent); Lobar holoprosencephaly (ORPHA:93924, very rare); 1 more
- RXYLT1 (ribitol xylosyltransferase 1): muscular dystrophy-dystroglycanopathy (congenital with brain and eye anomalies), type a, 10 (OMIM:615041, 5/8)
- SETBP1 (SET binding protein 1): Schinzel-Giedion syndrome (ORPHA:798, occasional)
- SHH (sonic hedgehog signaling molecule): Semilobar holoprosencephaly (ORPHA:220386, frequent); Midline interhemispheric variant of holoprosencephaly (ORPHA:93926, frequent); Lobar holoprosencephaly (ORPHA:93924, very rare); 1 more
- PTCH1 (patched 1): Semilobar holoprosencephaly (ORPHA:220386, frequent); Midline interhemispheric variant of holoprosencephaly (ORPHA:93926, frequent); Lobar holoprosencephaly (ORPHA:93924, very rare); 1 more
- ALG3 (ALG3 alpha-1,3- mannosyltransferase): ALG3-CDG (ORPHA:79321, occasional)
- STAG2 (STAG2 cohesin complex component): Semilobar holoprosencephaly (ORPHA:220386, frequent); Alobar holoprosencephaly (ORPHA:93925, frequent)
- SIX3 (SIX homeobox 3): Semilobar holoprosencephaly (ORPHA:220386, frequent); Midline interhemispheric variant of holoprosencephaly (ORPHA:93926, frequent); Lobar holoprosencephaly (ORPHA:93924, very rare); 1 more
- ZIC2 (Zic family zinc finger 2): Semilobar holoprosencephaly (ORPHA:220386, frequent); Midline interhemispheric variant of holoprosencephaly (ORPHA:93926, frequent); Lobar holoprosencephaly (ORPHA:93924, very rare); 1 more
- FGF8 (fibroblast growth factor 8): Semilobar holoprosencephaly (ORPHA:220386, frequent); Midline interhemispheric variant of holoprosencephaly (ORPHA:93926, frequent); Lobar holoprosencephaly (ORPHA:93924, very rare); 1 more
- PLCH1 (phospholipase C eta 1): Alobar holoprosencephaly (ORPHA:93925, frequent)
- STIL (STIL centriolar assembly protein): Semilobar holoprosencephaly (ORPHA:220386, frequent); Midline interhemispheric variant of holoprosencephaly (ORPHA:93926, frequent); Lobar holoprosencephaly (ORPHA:93924, very rare); 1 more
- DISP1 (dispatched RND transporter family member 1): Semilobar holoprosencephaly (ORPHA:220386, frequent); Midline interhemispheric variant of holoprosencephaly (ORPHA:93926, frequent); Lobar holoprosencephaly (ORPHA:93924, very rare); 1 more
- DLL1 (delta like canonical Notch ligand 1): Semilobar holoprosencephaly (ORPHA:220386, frequent); Midline interhemispheric variant of holoprosencephaly (ORPHA:93926, frequent); Lobar holoprosencephaly (ORPHA:93924, very rare); 1 more
- SMC1A (structural maintenance of chromosomes 1A): Semilobar holoprosencephaly (ORPHA:220386, frequent)
- FGFR1 (fibroblast growth factor receptor 1): Semilobar holoprosencephaly (ORPHA:220386, frequent); Lobar holoprosencephaly (ORPHA:93924, very rare)
- NODAL (nodal growth differentiation factor): Semilobar holoprosencephaly (ORPHA:220386, frequent); Midline interhemispheric variant of holoprosencephaly (ORPHA:93926, frequent); Lobar holoprosencephaly (ORPHA:93924, very rare); 1 more
- FOXH1 (forkhead box H1): Semilobar holoprosencephaly (ORPHA:220386, frequent); Midline interhemispheric variant of holoprosencephaly (ORPHA:93926, frequent); Lobar holoprosencephaly (ORPHA:93924, very rare); 1 more
- GLI2 (GLI family zinc finger 2): Semilobar holoprosencephaly (ORPHA:220386, frequent); Midline interhemispheric variant of holoprosencephaly (ORPHA:93926, frequent); Lobar holoprosencephaly (ORPHA:93924, very rare); 1 more
- CDON (cell adhesion associated, oncogene regulated): Semilobar holoprosencephaly (ORPHA:220386, frequent); Midline interhemispheric variant of holoprosencephaly (ORPHA:93926, frequent); Lobar holoprosencephaly (ORPHA:93924, very rare); 1 more
- CDH1 (cadherin 1): blepharocheilodontic syndrome 1 (OMIM:119580, 2/8)

Further genes annotated to more specific terms (296):
LSM7, SEC24C, RBPJ, ARID1B, SUPT16H, RPS19, SUFU, SNRPB, FANCL, GLB1, PRPH2, FLVCR2, KIAA0753, AHI1, EP300, MAD2L2, TMEM67, RFC2, COL18A1, TBX15, FANCD2, MAFB, NF1, HAAO, RAD51C,
LMX1B, EXT1, KIF7, RAF1, POMGNT1, RREB1, POLA1, ALX1, MYH3, TMTC3, UBA2, PHGDH, TULP1, EOGT, FREM2, CYP27A1, RD3, B9D1, TMEM218, USP45, SC5D, FANCI, VSX1, OTX2, SALL4,
DLK1, B9D2, ATP6V1B2, RASA1, DOCK6, TMEM107, LIMK1, AIPL1, CYP26B1, CEP41, BMP2, PUF60, GJA1, DKK1, NCF1, IFT74, FANCF, BMPER, DHRS3, C2CD3, MTHFR, DACT1, RBM8A, RPGRIP1, GUCY2D,
B3GLCT, EXT2, POMK, TRIM36, FUZ, FANCC, BMS1, NAXE, LAMB1, H19, TMEM270, TXNDC15, LFNG, CEP104, ZIC3, SF3B2, INPP5E, CC2D2A, CPLANE1, FANCA, CDK13, RTL1, ARL13B, PAX3, SLX4,
PALB2, HRAS, FKRP, SLC25A19, PLEC, TUBB4B, EBF3, ELN, FILIP1, METTL27, RECQL4, FLNB, KIAA0586, RDH12, VANGL1, CEP120, CUL7, AMER1, TBX6, CHN1, POMT1, OFD1, GALNS, GP1BB, TMEM216,
FANCB, GTF2IRD2, COLEC10, FLI1, IRF6, B4GAT1, FRAS1, GTF2IRD1, RUNX2, ZIC1, DLL4, NEK9, PIBF1, GNPTAB, POLR1D, RFWD3, NMNAT1, ESAM, HYLS1, ZIC4, ARL3, BRAF, XRCC2, GLI3, ERCC4,
SLC26A2, TBX1, NDE1, EIF4H, MSX2, FKTN, POLR1C, GDF6, MTHFD1, PTDSS1, ABCD1, UFD1, JMJD1C, BTD, VPS37D, HES7, GMPPB, VANGL2, ALX3, FANCM, DLL3, ARHGAP31, ALMS1, TCTN2, COL2A1,
ESCO2, COLEC11, CRB1, MAP3K7, WNT7A, SCAF4, HSPG2, PCYT1A, POLR1B, CLIP2, CABP4, FLNA, SRRM2, MASP1, CEP290, FANCG, CRX, UBE2T, NOTCH1, EFEMP2, HIRA, GDF3, TBC1D24, SIN3A, CRPPA,
CCNQ, ZNF423, PTPN11, LARGE1, TBL2, DNAJC30, MEOX1, GPKOW, HMX1, BRIP1, KATNIP, KCNJ13, COMT, KIF22, BRCA2, BAZ1B, TBC1D32, PAK2, NR6A1, CHRNG, PORCN, MTR, ARVCF, GTF2I, FIBP,
KCNH1, ITGB4, TBXT, SOX9, BRCA1, NF2, CCBE1, NSD1, CTNNB1, SPATA7, HOXD13, RPE65, PIK3CA, RAD51, IQCB1, ALX4, HNRNPK, FKBP6, TCOF1, GRIP1, MEG3, CBY1, B3GALNT2, IMPDH1, IGF2,
PDE6D, NPHP1, CSPP1, TOGARAM1, NUAK2, WDR81, PSMD12, TMEM237, PSAT1, LRAT, STX1A, WBP11, IFT140, CREBBP, BUD23, RORA, RIPPLY2, TMEM231, KCNQ1OT1, TCTN3, ARPC4, CEP55, DRG1, TMEM138, ARSB,
RAB23, MTRR, TCTN1, FGFR3, FAAP100, NOTCH3, POMT2, BICD2, ZSWIM6, ARMC9, FOXI3, RPGRIP1L, FANCE, DARS1, LCA5, RMRP, MKS1, NOTCH2NLC, ACTB, MESP2, SMO

Phenotype: Neural tube defect
A neural tube defect arises when the neural tube, the embryonic precursor of the brain and spinal cord, fails to close during neurulation. The cranial region (anencephaly) or the low spine (open spina bifida; myelomeningocele) are most commonly affected although, in the severe NTD craniorachischisis, almost the entire neural tube remains open, from midbrain to low spine.
Identifier: HP:0045005
Synonyms: Abnormality of neural tube closure; NTD
Parent terms: is a Abnormal neural tube morphology
Child terms with annotated genes: Spinal dysraphism (148); Open neural tube defect (160); Closed neural tube defect (63)
